# heart process (GO:0003015)

Organism: Drosophila melanogaster
Source: FlyEnrichr library GO Biological Process GeneRIF Predicted zscore
Set type: genes predicted for the term from their co-expression with genes already linked to it

Genes (17):
alpha-Spec, aPKC, cg, chn, Cirl, disp, gogo, Patronin, robo1, sano, Sos, Src42A, tay, TBPH, Tnks, Trl, zip
